# muscle cell fate determination

Organism: Homo sapiens
Source: Gene Ontology annotations
Aspect: biological process
Evidence codes: ISS sequence or structural similarity

The cell fate determination process in which a cell becomes capable of differentiating autonomously into a muscle cell regardless of its environment; upon determination, the cell fate cannot be reversed.

Genes annotated directly (2):
- MEF2C (myocyte enhancer factor 2C): involved in, ISS
- TBX2 (T-box transcription factor 2): involved in, ISS

Identifier: GO:0007521
Parent terms: is a cell fate determination; part of muscle cell fate commitment
